microRNA set: Antiphospholipid syndrome
Species: Homo sapiens
Database: miEAA, MNDR precursor

microRNAs (545):
hsa-mir-34a, hsa-mir-512-1, hsa-mir-382, hsa-mir-451a, hsa-mir-25, hsa-mir-548a-3, hsa-mir-1258, hsa-mir-192, hsa-mir-30c-1, hsa-mir-196a-2, hsa-mir-204, hsa-mir-1293, hsa-mir-589, hsa-mir-1302-3, hsa-mir-19b-2, hsa-mir-365a, hsa-mir-660, hsa-mir-198, hsa-mir-509-2, hsa-mir-4257, hsa-mir-1909, hsa-mir-429, hsa-mir-378c, hsa-mir-450a-2, hsa-mir-431,
hsa-mir-1469, hsa-mir-627, hsa-mir-377, hsa-mir-550b-1, hsa-mir-3179-1, hsa-mir-296, hsa-mir-421, hsa-mir-569, hsa-mir-640, hsa-mir-662, hsa-mir-378a, hsa-mir-147a, hsa-mir-19b-1, hsa-mir-628, hsa-mir-1302-4, hsa-mir-129-1, hsa-mir-323a, hsa-mir-614, hsa-mir-19a, hsa-mir-455, hsa-mir-371a, hsa-mir-342, hsa-mir-1266, hsa-mir-544b, hsa-mir-26a-1,
hsa-mir-20b, hsa-mir-122, hsa-mir-503, hsa-mir-95, hsa-mir-642a, hsa-mir-184, hsa-mir-369, hsa-mir-10b, hsa-mir-363, hsa-mir-194-2, hsa-mir-205, hsa-mir-125b-1, hsa-mir-518a-2, hsa-mir-196a-1, hsa-mir-516a-2, hsa-mir-515-1, hsa-mir-497, hsa-mir-498, hsa-mir-1471, hsa-mir-29c, hsa-mir-1183, hsa-mir-320a, hsa-mir-147b, hsa-mir-16-2, hsa-mir-22,
hsa-mir-516b-1, hsa-mir-492, hsa-mir-488, hsa-mir-452, hsa-mir-518c, hsa-mir-3186, hsa-mir-299, hsa-mir-143, hsa-let-7e, hsa-mir-3179-3, hsa-mir-642b, hsa-mir-454, hsa-mir-935, hsa-mir-329-2, hsa-mir-502, hsa-mir-7-2, hsa-mir-20a, hsa-mir-514a-3, hsa-mir-194-1, hsa-mir-542, hsa-mir-487a, hsa-mir-124-1, hsa-mir-335, hsa-mir-181b-2, hsa-mir-564,
hsa-mir-218-2, hsa-mir-632, hsa-mir-675, hsa-mir-509-3, hsa-mir-376b, hsa-mir-9-1, hsa-mir-1302-5, hsa-mir-331, hsa-mir-300, hsa-mir-26b, hsa-mir-107, hsa-mir-944, hsa-mir-105-2, hsa-mir-450b, hsa-mir-600, hsa-mir-942, hsa-mir-320b-1, hsa-mir-217, hsa-mir-505, hsa-mir-1181, hsa-mir-668, hsa-mir-103a-1, hsa-mir-376a-1, hsa-mir-152, hsa-mir-181d,
hsa-mir-483, hsa-mir-548c, hsa-mir-140, hsa-mir-210, hsa-mir-330, hsa-mir-758, hsa-mir-1245a, hsa-mir-146a, hsa-mir-105-1, hsa-mir-196b, hsa-mir-1233-2, hsa-let-7d, hsa-mir-519b, hsa-mir-599, hsa-mir-33b, hsa-mir-1302-8, hsa-mir-514a-1, hsa-mir-1275, hsa-mir-548d-2, hsa-mir-200c, hsa-mir-2355, hsa-mir-424, hsa-mir-1915, hsa-mir-612, hsa-mir-1302-2,
hsa-mir-320d-1, hsa-mir-200b, hsa-mir-133a-2, hsa-mir-423, hsa-mir-663b, hsa-mir-129-2, hsa-mir-629, hsa-mir-29b-1, hsa-mir-7-3, hsa-mir-1303, hsa-mir-941-3, hsa-mir-199a-2, hsa-mir-301a, hsa-mir-301b, hsa-mir-10a, hsa-mir-519c, hsa-mir-525, hsa-mir-410, hsa-mir-1179, hsa-mir-103a-2, hsa-mir-215, hsa-mir-378d-2, hsa-mir-101-2, hsa-mir-92a-2, hsa-mir-590,
hsa-mir-602, hsa-mir-302a, hsa-mir-320c-1, hsa-mir-490, hsa-mir-302e, hsa-mir-325, hsa-mir-149, hsa-mir-938, hsa-mir-218-1, hsa-mir-378f, hsa-mir-499b, hsa-mir-96, hsa-mir-572, hsa-mir-31, hsa-mir-625, hsa-mir-582, hsa-mir-34b, hsa-mir-617, hsa-mir-127, hsa-mir-1302-1, hsa-mir-630, hsa-mir-550a-3, hsa-mir-208a, hsa-mir-132, hsa-mir-519e,
hsa-mir-661, hsa-mir-320d-2, hsa-mir-133a-1, hsa-mir-766, hsa-mir-130b, hsa-mir-136, hsa-mir-370, hsa-mir-1246, hsa-mir-520a, hsa-mir-524, hsa-mir-596, hsa-mir-520e, hsa-mir-346, hsa-mir-561, hsa-mir-9-3, hsa-mir-598, hsa-mir-1302-6, hsa-mir-185, hsa-mir-526a-2, hsa-mir-601, hsa-mir-3940, hsa-mir-551a, hsa-mir-378e, hsa-mir-508, hsa-mir-657,
hsa-mir-1827, hsa-mir-99a, hsa-mir-517c, hsa-mir-153-1, hsa-mir-622, hsa-mir-922, hsa-mir-449b, hsa-mir-506, hsa-mir-411, hsa-mir-494, hsa-mir-648, hsa-mir-128-2, hsa-mir-507, hsa-mir-23a, hsa-mir-150, hsa-mir-1301, hsa-mir-103b-1, hsa-mir-593, hsa-mir-106b, hsa-mir-337, hsa-mir-504, hsa-mir-514a-2, hsa-mir-378h, hsa-mir-500b, hsa-mir-513b,
hsa-mir-320b-2, hsa-mir-17, hsa-mir-222, hsa-mir-575, hsa-mir-376a-2, hsa-mir-27a, hsa-mir-484, hsa-mir-1207, hsa-mir-552, hsa-mir-106a, hsa-mir-92a-1, hsa-mir-1-2, hsa-mir-186, hsa-mir-101-1, hsa-mir-611, hsa-mir-3130-1, hsa-mir-375, hsa-mir-570, hsa-mir-1260a, hsa-mir-548d-1, hsa-mir-518b, hsa-mir-3148, hsa-mir-1323, hsa-mir-409, hsa-mir-495,
hsa-mir-577, hsa-mir-138-2, hsa-mir-608, hsa-mir-100, hsa-mir-933, hsa-mir-154, hsa-mir-451b, hsa-mir-744, hsa-mir-3179-2, hsa-mir-378g, hsa-mir-29a, hsa-mir-128-1, hsa-mir-873, hsa-mir-513a-1, hsa-mir-339, hsa-mir-193b, hsa-mir-510, hsa-mir-384, hsa-mir-512-2, hsa-mir-297, hsa-mir-26a-2, hsa-mir-199b, hsa-mir-422a, hsa-mir-1290, hsa-mir-212,
hsa-mir-522, hsa-mir-187, hsa-mir-153-2, hsa-mir-1256, hsa-mir-211, hsa-mir-214, hsa-mir-655, hsa-mir-151b, hsa-mir-3163, hsa-mir-1285-2, hsa-mir-32, hsa-let-7f-1, hsa-mir-372, hsa-mir-1271, hsa-mir-28, hsa-mir-658, hsa-mir-769, hsa-mir-224, hsa-mir-188, hsa-mir-767, hsa-mir-302b, hsa-mir-197, hsa-mir-199a-1, hsa-mir-98, hsa-mir-641,
hsa-mir-1302-7, hsa-mir-133b, hsa-mir-885, hsa-mir-584, hsa-mir-145, hsa-mir-518a-1, hsa-mir-671, hsa-mir-320e, hsa-mir-647, hsa-mir-550a-2, hsa-mir-221, hsa-mir-99b, hsa-mir-27b, hsa-mir-515-2, hsa-mir-381, hsa-mir-941-4, hsa-mir-518f, hsa-mir-2110, hsa-mir-216a, hsa-mir-523, hsa-mir-1231, hsa-mir-603, hsa-mir-1-1, hsa-mir-548a-1, hsa-mir-1287,
hsa-mir-135b, hsa-mir-646, hsa-mir-124-3, hsa-mir-191, hsa-mir-760, hsa-mir-520g, hsa-mir-190b, hsa-mir-34c, hsa-mir-155, hsa-mir-29b-2, hsa-mir-329-1, hsa-let-7a-2, hsa-mir-125b-2, hsa-mir-1247, hsa-mir-449a, hsa-mir-711, hsa-mir-24-2, hsa-mir-378d-1, hsa-mir-550b-2, hsa-mir-374a, hsa-mir-513a-2, hsa-mir-302d, hsa-mir-450a-1, hsa-let-7a-1, hsa-mir-138-1,
hsa-mir-7-1, hsa-mir-135a-2, hsa-mir-637, hsa-mir-30c-2, hsa-mir-93, hsa-mir-193a, hsa-mir-520h, hsa-mir-539, hsa-mir-1234, hsa-mir-605, hsa-mir-519a-2, hsa-mir-520c, hsa-mir-202, hsa-mir-517a, hsa-mir-16-1, hsa-mir-30a, hsa-mir-1286, hsa-mir-3196, hsa-mir-567, hsa-mir-874, hsa-mir-142, hsa-mir-21, hsa-mir-181b-1, hsa-mir-574, hsa-mir-148b,
hsa-mir-383, hsa-mir-298, hsa-mir-633, hsa-mir-591, hsa-mir-557, hsa-mir-181c, hsa-let-7f-2, hsa-mir-635, hsa-mir-146b, hsa-mir-92b, hsa-mir-374b, hsa-mir-23b, hsa-mir-200a, hsa-mir-15a, hsa-mir-485, hsa-mir-30e, hsa-mir-432, hsa-mir-302c, hsa-mir-941-1, hsa-mir-1299, hsa-mir-518e, hsa-mir-9-2, hsa-mir-3151, hsa-mir-126, hsa-mir-151a,
hsa-mir-548a-2, hsa-let-7g, hsa-mir-181a-2, hsa-mir-652, hsa-mir-328, hsa-mir-592, hsa-mir-636, hsa-mir-521-2, hsa-mir-1322, hsa-mir-367, hsa-mir-1285-1, hsa-mir-425, hsa-mir-24-1, hsa-mir-130a, hsa-mir-526a-1, hsa-mir-125a, hsa-mir-139, hsa-mir-1229, hsa-mir-1227, hsa-mir-323b, hsa-mir-520b, hsa-mir-302f, hsa-mir-659, hsa-let-7b, hsa-mir-181a-1,
hsa-mir-527, hsa-mir-449c, hsa-mir-30d, hsa-mir-1233-1, hsa-mir-345, hsa-mir-491, hsa-mir-365b, hsa-mir-324, hsa-mir-621, hsa-mir-638, hsa-mir-550a-1, hsa-mir-195, hsa-mir-499a, hsa-mir-144, hsa-mir-520d, hsa-mir-615, hsa-mir-103b-2, hsa-mir-493, hsa-mir-148a, hsa-mir-511, hsa-mir-516b-2, hsa-mir-1273c, hsa-mir-1180, hsa-mir-545, hsa-mir-135a-1,
hsa-mir-376c, hsa-mir-663a, hsa-mir-513c, hsa-mir-765, hsa-mir-487b, hsa-mir-1249, hsa-mir-320c-2, hsa-mir-18b, hsa-let-7i, hsa-mir-526b, hsa-mir-619, hsa-mir-1236, hsa-mir-373, hsa-mir-216b, hsa-mir-2861, hsa-mir-33a, hsa-mir-708, hsa-mir-500a, hsa-mir-1202, hsa-mir-134, hsa-mir-18a, hsa-mir-338, hsa-mir-583, hsa-mir-182, hsa-mir-223,
hsa-mir-519a-1, hsa-mir-544a, hsa-mir-15b, hsa-mir-616, hsa-mir-548b, hsa-mir-718, hsa-mir-501, hsa-mir-208b, hsa-mir-379, hsa-mir-509-1, hsa-mir-654, hsa-mir-650, hsa-mir-1296, hsa-mir-516a-1, hsa-mir-1224, hsa-let-7c, hsa-mir-1228, hsa-mir-30b, hsa-mir-340, hsa-mir-1297, hsa-mir-4306, hsa-mir-361, hsa-mir-378i, hsa-mir-532, hsa-mir-3130-2,
hsa-mir-326, hsa-mir-521-1, hsa-mir-1245b, hsa-mir-610, hsa-mir-520f, hsa-mir-124-2, hsa-mir-489, hsa-mir-378b, hsa-mir-141, hsa-mir-183, hsa-mir-595, hsa-mir-519d, hsa-let-7a-3, hsa-mir-448, hsa-mir-571, hsa-mir-362, hsa-mir-433, hsa-mir-1305, hsa-mir-624, hsa-mir-190a
